ferric iron binding (GO:0008199)
Homo sapiens, miEAA, GO Annotations indirect mature

microRNAs (165):
hsa-let-7b-5p, hsa-miR-374a-5p, hsa-miR-548c-3p, hsa-miR-6864-5p, hsa-miR-30a-3p, hsa-miR-4732-3p, hsa-miR-6866-5p, hsa-miR-764, hsa-miR-6821-3p, hsa-miR-4772-3p, hsa-miR-212-5p, hsa-miR-3665, hsa-miR-4726-3p, hsa-miR-6819-5p, hsa-miR-6737-5p, hsa-miR-6808-5p, hsa-miR-1307-3p, hsa-miR-1224-3p, hsa-miR-3622a-3p, hsa-let-7a-5p, hsa-miR-26b-5p, hsa-miR-3622b-3p, hsa-miR-3187-3p, hsa-miR-1302, hsa-miR-651-3p,
hsa-miR-6742-5p, hsa-miR-4781-3p, hsa-miR-6787-5p, hsa-miR-145-5p, hsa-miR-299-3p, hsa-miR-98-5p, hsa-miR-4435, hsa-miR-4511, hsa-miR-202-3p, hsa-miR-596, hsa-miR-6744-3p, hsa-miR-4651, hsa-miR-3133, hsa-miR-4766-5p, hsa-miR-588, hsa-miR-589-5p, hsa-miR-199a-3p, hsa-let-7i-5p, hsa-let-7g-5p, hsa-miR-545-5p, hsa-miR-3612, hsa-miR-411-5p, hsa-miR-197-3p, hsa-let-7d-5p, hsa-miR-4638-5p,
hsa-miR-6771-3p, hsa-miR-6082, hsa-miR-624-3p, hsa-miR-6790-3p, hsa-miR-2681-5p, hsa-miR-3662, hsa-miR-4716-5p, hsa-miR-1908-5p, hsa-miR-6849-3p, hsa-miR-6812-5p, hsa-miR-7153-3p, hsa-miR-4648, hsa-miR-620, hsa-miR-513a-3p, hsa-miR-522-3p, hsa-miR-5692c, hsa-miR-4738-3p, hsa-miR-650, hsa-miR-663a, hsa-miR-1252-5p, hsa-miR-4635, hsa-miR-619-5p, hsa-miR-8056, hsa-miR-7158-3p, hsa-miR-4790-3p,
hsa-miR-4496, hsa-miR-374b-5p, hsa-miR-342-5p, hsa-miR-4755-3p, hsa-miR-1303, hsa-miR-1270, hsa-miR-548ai, hsa-miR-4740-3p, hsa-miR-548ag, hsa-let-7e-5p, hsa-miR-6769a-5p, hsa-miR-222-5p, hsa-miR-6832-5p, hsa-miR-4284, hsa-miR-4757-5p, hsa-miR-3606-3p, hsa-miR-4536-5p, hsa-miR-1252-3p, hsa-miR-4298, hsa-miR-6878-3p, hsa-miR-1827, hsa-miR-100-5p, hsa-miR-4736, hsa-miR-30e-3p, hsa-miR-506-3p,
hsa-miR-3934-5p, hsa-miR-551b-5p, hsa-miR-5692b, hsa-miR-20a-3p, hsa-miR-548m, hsa-miR-658, hsa-miR-5579-5p, hsa-miR-519d-5p, hsa-miR-483-5p, hsa-miR-6893-5p, hsa-miR-1304-3p, hsa-miR-125a-3p, hsa-miR-608, hsa-miR-4537, hsa-miR-559, hsa-miR-369-3p, hsa-miR-3165, hsa-miR-8066, hsa-miR-6741-3p, hsa-miR-4500, hsa-miR-6506-5p, hsa-miR-940, hsa-miR-513c-3p, hsa-miR-654-5p, hsa-miR-936,
hsa-miR-3663-5p, hsa-miR-570-5p, hsa-miR-124-3p, hsa-miR-370-5p, hsa-miR-6890-3p, hsa-miR-6889-3p, hsa-miR-203b-3p, hsa-miR-548s, hsa-miR-6778-3p, hsa-miR-935, hsa-miR-4701-5p, hsa-let-7c-5p, hsa-miR-500b-3p, hsa-miR-92a-2-5p, hsa-miR-6131, hsa-miR-541-3p, hsa-miR-3129-5p, hsa-miR-640, hsa-let-7f-5p, hsa-miR-6747-5p, hsa-miR-8485, hsa-miR-6126, hsa-miR-30d-3p, hsa-miR-16-5p, hsa-miR-4458,
hsa-miR-6769b-5p, hsa-miR-329-3p, hsa-miR-362-3p, hsa-miR-193b-5p, hsa-miR-378a-5p, hsa-miR-941, hsa-miR-133a-3p, hsa-miR-6813-3p, hsa-miR-4664-5p, hsa-miR-17-5p, hsa-miR-199b-3p, hsa-miR-4680-5p, hsa-miR-1228-3p, hsa-miR-1193, hsa-miR-548ba
